microRNA set: urate transmembrane transporter activity (GO:0015143)
Species: Mus musculus
Database: miEAA, GO Annotations indirect mature

microRNAs (3):
mmu-miR-1903, mmu-miR-207, mmu-miR-34a-5p
